Craniosynostosis
Homo sapiens, Enrichr library Rare Diseases GeneRIF ARCHS4 Predictions

Set type: genes associated with a disease
Resource: https://www.ncbi.nlm.nih.gov/gene/about-generif

Genes (200):
ABL1, ACIN1, ACTN1, ACTN4, ADAMTS2, ADAMTS7, ADGRA2, AFAP1, AFF4, AKT1, ANKRD52, AP3D1, APP, ARHGAP35, ARHGEF17, ATN1, ATP2B4, ATRN, BCAR1, BCL9L, BMP1, CALD1, CALU, CAVIN1, CCN1,
CCND1, CD151, CD248, CD276, CDC42BPB, CDC42EP1, CDH11, CHPF, CHPF2, CHST3, CIC, CKAP4, CLIC4, CLMP, CNOT12, COL12A1, COL16A1, COL18A1, COL1A1, COL1A2, COL4A2, COL5A1, COL5A2, COL6A1, COL6A2,
COL6A3, CREB3L1, CRIM1, CTIF, CTNNA1, CTNND1, DAG1, DCHS1, DDR2, DENND2B, DOCK1, DVL3, DYNC1H1, ECE1, EFEMP2, EHD2, EIF4G1, EMILIN1, ERF, EVC, EXT1, FAM168B, FBLN2, FBN1, FKBP10,
FLNA, FN1, FRMD6, FSTL1, GALNT2, GANAB, GAS6, GBF1, GCN1, GPC1, GPR107, GTF3C1, HDLBP, HEG1, HNRNPUL1, HUWE1, IGFBP4, INPPL1, INTS1, IRS1, ITGB1, ITGB5, JCAD, KANK2, KDM5C,
KIRREL1, LAMB1, LAMB2, LAMC1, LOX, LOXL1, LOXL2, LRP1, LRP5, LTBP2, LZTS2, MAP4, MARVELD1, MEGF8, MFGE8, MLLT1, MMP2, MPRIP, MRC2, MRGPRF, MTCL2, MXRA8, MYH9, MYL9, MYO1C,
MYOF, NACC1, NCOR2, NDST1, NFATC4, NFE2L1, NIBAN2, NID1, NID2, NOMO1, NOTCH2, OSMR, P3H3, PARVA, PCOLCE, PDGFRB, PLCG1, PLOD1, PLXNA1, PLXNB2, POFUT2, PRR12, PRRC2A, PRRC2B, PTK7,
PTMS, PTPN23, PTPRK, PTPRS, PXDN, RAB11FIP5, RAI1, RCN3, RHBDF1, RP11-958N24.1, RRBP1, SCAF1, SCARF2, SEC16A, SEC61A1, SELENON, SERPINH1, SH3BP4, SH3PXD2A, SH3PXD2B, SHC1, SKI, SLC12A4, SLC39A7, SLC4A2,
SNX33, SPARC, SSC5D, SUPT6H, SYDE1, TAGLN, TAOK2, TEAD1, TEAD3, TIMP2, TMEM184B, TNRC18, TPM4, TRAM2, TRIO, TRIOBP, TSPAN9, TTYH3, UBFD1, UBR4, UPF1, VASN, WNT5B, YAP1, ZC3H7B
